Organism: Homo sapiens
Source: Harmonizome dataset GO Biological Process Annotations 2015
Set type: biological process

Genes (120):
- ACACA (acetyl-CoA carboxylase alpha)
- ACACB (acetyl-CoA carboxylase beta)
- ACOT7 (acyl-CoA thioesterase 7)
- ADA (adenosine deaminase)
- ADCY1 (adenylate cyclase 1)
- ADCY10 (adenylate cyclase 10)
- ADCY2 (adenylate cyclase 2)
- ADCY3 (adenylate cyclase 3)
- ADCY4 (adenylate cyclase 4)
- ADCY5 (adenylate cyclase 5)
- ADCY6 (adenylate cyclase 6)
- ADCY7 (adenylate cyclase 7)
- ADCY8 (adenylate cyclase 8)
- ADCY9 (adenylate cyclase 9)
- ADK (adenosine kinase)
- ADM (adrenomedullin)
- ADORA2A (adenosine A2a receptor)
- ADSL (adenylosuccinate lyase)
- ADSS1 (adenylosuccinate synthase 1)
- ADSS2 (adenylosuccinate synthase 2)
- AK1 (adenylate kinase 1)
- AK2 (adenylate kinase 2)
- AK3 (adenylate kinase 3)
- AK5 (adenylate kinase 5)
- AK9 (adenylate kinase 9)
- ALDOA (aldolase, fructose-bisphosphate A)
- AMPD1 (adenosine monophosphate deaminase 1)
- AMPD2 (adenosine monophosphate deaminase 2)
- AMPD3 (adenosine monophosphate deaminase 3)
- APRT (adenine phosphoribosyltransferase)
- AQP1 (aquaporin 1 (Colton blood group))
- ATIC (5-aminoimidazole-4-carboxamide ribonucleotide formyltransferase/IMP cyclohydrolase)
- ATP5F1A (ATP synthase F1 subunit alpha)
- ATP5F1B (ATP synthase F1 subunit beta)
- ATP5F1C (ATP synthase F1 subunit gamma)
- ATP5F1D (ATP synthase F1 subunit delta)
- ATP5F1E (ATP synthase F1 subunit epsilon)
- ATP5MC1 (ATP synthase membrane subunit c locus 1)
- ATP5MC2 (ATP synthase membrane subunit c locus 2)
- ATP5MC3 (ATP synthase membrane subunit c locus 3)
- ATP5ME (ATP synthase membrane subunit e)
- ATP5MF (ATP synthase membrane subunit f)
- ATP5MG (ATP synthase membrane subunit g)
- ATP5MGL (ATP synthase membrane subunit g like)
- ATP5PB (ATP synthase peripheral stalk-membrane subunit b)
- ATP5PD (ATP synthase peripheral stalk subunit d)
- ATP5PF (ATP synthase peripheral stalk subunit F6)
- ATP5PO (ATP synthase peripheral stalk subunit OSCP)
- ATP6V0A1 (ATPase H+ transporting V0 subunit a1)
- ATP6V0A2 (ATPase H+ transporting V0 subunit a2)
- ATP6V0A4 (ATPase H+ transporting V0 subunit a4)
- CALCRL (calcitonin receptor like receptor)
- CHCHD10 (coiled-coil-helix-coiled-coil-helix domain containing 10)
- COASY (Coenzyme A synthase)
- DCAKD (dephospho-CoA kinase domain containing)
- DMAC2L (distal membrane arm assembly component 2 like)
- GART (phosphoribosylglycinamide formyltransferase, phosphoribosylglycinamide synthetase, phosphoribosylaminoimidazole synthetase)
- GMPS (guanosine monophosphate synthase)
- GUCA2B (guanylate cyclase activator 2B)
- GUCY1A1 (guanylate cyclase 1 soluble subunit alpha 1)
- GUCY1A2 (guanylate cyclase 1 soluble subunit alpha 2)
- GUCY1B1 (guanylate cyclase 1 soluble subunit beta 1)
- GUCY2C (guanylate cyclase 2C)
- GUCY2D (guanylate cyclase 2D, retinal)
- GUCY2F (guanylate cyclase 2F, retinal)
- GUK1 (guanylate kinase 1)
- HPRT1 (hypoxanthine phosphoribosyltransferase 1)
- HTR2B (5-hydroxytryptamine receptor 2B)
- HTR2C (5-hydroxytryptamine receptor 2C)
- IMPDH1 (inosine monophosphate dehydrogenase 1)
- IMPDH2 (inosine monophosphate dehydrogenase 2)
- LDHC (lactate dehydrogenase C)
- MT-ATP6 (mitochondrially encoded ATP synthase 6)
- MT-ATP8 (mitochondrially encoded ATP synthase 8)
- MTHFD1 (methylenetetrahydrofolate dehydrogenase, cyclohydrolase and formyltetrahydrofolate synthetase 1)
- MTHFD2L (methylenetetrahydrofolate dehydrogenase (NADP+ dependent) 2 like)
- NIPSNAP2 (nipsnap homolog 2)
- NME1 (NME/NM23 nucleoside diphosphate kinase 1)
- NME3 (NME/NM23 nucleoside diphosphate kinase 3)
- NME4 (NME/NM23 nucleoside diphosphate kinase 4)
- NME5 (NME/NM23 family member 5)
- NME6 (NME/NM23 nucleoside diphosphate kinase 6)
- NME7 (NME/NM23 family member 7)
- NME8 (NME/NM23 family member 8)
- NME9 (NME/NM23 family member 9)
- NPPA (natriuretic peptide A)
- NPPB (natriuretic peptide B)
- NPPC (natriuretic peptide C)
- NPR1 (natriuretic peptide receptor 1)
- NPR2 (natriuretic peptide receptor 2)
- PAICS (phosphoribosylaminoimidazole carboxylase and phosphoribosylaminoimidazolesuccinocarboxamide synthase)
- PANK1 (pantothenate kinase 1)
- PANK2 (pantothenate kinase 2)
- PANK3 (pantothenate kinase 3)
- PANK4 (pantothenate kinase 4 (inactive))
- PAPSS1 (3'-phosphoadenosine 5'-phosphosulfate synthase 1)
- PAPSS2 (3'-phosphoadenosine 5'-phosphosulfate synthase 2)
- PFAS (phosphoribosylformylglycinamidine synthase)
- PKLR (pyruvate kinase L/R)
- PPAT (phosphoribosyl pyrophosphate amidotransferase)
- PPCDC (phosphopantothenoylcysteine decarboxylase)
- PPCS (phosphopantothenoylcysteine synthetase)
- PRKAG2 (protein kinase AMP-activated non-catalytic subunit gamma 2)
- PRPS1 (phosphoribosyl pyrophosphate synthetase 1)
- PRPS2 (phosphoribosyl pyrophosphate synthetase 2)
- PRTFDC1 (phosphoribosyl transferase domain containing 1)
- RAMP2 (receptor activity modifying protein 2)
- RP2 (RP2 activator of ARL3 GTPase)
- SLC25A13 (solute carrier family 25 member 13)
- SLC26A1 (solute carrier family 26 member 1)
- SLC26A2 (solute carrier family 26 member 2)
- SLC35B2 (solute carrier family 35 member B2)
- SLC35B3 (solute carrier family 35 member B3)
- STOML2 (stomatin like 2)
- SURF1 (SURF1 cytochrome c oxidase assembly factor)
- TAAR1 (trace amine associated receptor 1)
- TCIRG1 (T cell immune regulator 1, ATPase H+ transporting V0 subunit a3)
- TGFB1 (transforming growth factor beta 1)
- UCN2 (urocortin 2)
- VPS9D1 (VPS9 domain containing 1)

Gene list: purine nucleotide biosynthetic process
The chemical reactions and pathways resulting in the formation of a purine nucleotide, a compound consisting of nucleoside (a purine base linked to a deoxyribose or ribose sugar) esterified with a phosphate group at either the 3' or 5'-hydroxyl group of the sugar. (Gene Ontology, GO_0006164)
Link: http://amigo.geneontology.org/amigo/term/GO:0006164
